Organism: Mus musculus
Source: Enrichr library MGI Mammalian Phenotype Level 4 2024
Set type: genes associated with a phenotype
Resource: http://www.informatics.jax.org/

Genes (106):
Fscn2 Reep6 Rom1 Bbs10 Prickle3 Rdh13 Otx2 Lrit3 Nrl Sv2b Egflam Rp2 Mfrp Cerkl Dag1 THUMPD3-AS1 Rgs7 Rp1l1 Atoh7 Agtpbp1 Rp1 Rpe65 Rorb Whrn Cngb1
Ranbp2 Crx Elovl4 Cfap418 Grm6 Syne2 Rpgr Pde6b Pde6d Ctnna1 Kcnb1 Rpgrip1 Prpf3 Prom1 Slc7a14 Prph2 Asic3 Spata7 Stra6 Guca1b Lpcat1 Mitf Guca1a Atp8a2 Acta2
Impg2 C1qtnf5 Nmnat1 Cacna2d4 Slc24a1 Ncam1 Eml1 Pcdh15 Cabp4 Hcar1 Mpp4 Cplx4 Rgs11 Chm Tubgcp4 Lca5 Saxo6 Naglu Vldlr Ccdc66 Gnb3 Gabrr1 Gucy2d Mettl23 Grk1
Plcb4 Irx6 Trpm1 Rgs9 Gngt1 Sag Gpr179 Unc13b Reln Nxnl1 Gng13 Cacna1f Asrgl1 Nr2e3 Mertk Ntrk2 Pitx2 Dab1 Kcnv2 Bbs1 Bsg Rho Clcn2 Elovl2 Rtbdn
Erc2 Gucy2f Slc4a7 Gnat1 Tulp1 Pcare

Set: Abnormal Rod Electrophysiology MP:0004021
